Phenotype: resistance to chemicals: decreased (terpenoid)
Species: Saccharomyces cerevisiae S288C
Database: Saccharomyces Genome Database phenotype annotations
Parent terms: is a resistance to chemicals: decreased

Genes whose perturbation gives this phenotype (54):
- NSL1 (MIND complex subunit NSL1): null, heterozygous diploid, systematic mutation set PMID:24360837
- CHS7 (Chs7p): null, homozygous diploid, systematic mutation set PMID:24360837
- NUP188 (Nup188p): null, homozygous diploid, systematic mutation set PMID:24360837
- NTG1 (bifunctional N-glycosylase/AP lyase NTG1): null, homozygous diploid, systematic mutation set PMID:24360837
- JIP3 (Jip3p): null, homozygous diploid, systematic mutation set PMID:24360837
- RHO1 (Rho family GTPase RHO1): null, heterozygous diploid, systematic mutation set PMID:24360837
- TCB3 (Tcb3p): null, heterozygous diploid, systematic mutation set PMID:24360837
- SMI1 (Smi1p): null, homozygous diploid, systematic mutation set PMID:24360837
- CHS6 (Chs6p): null, homozygous diploid, systematic mutation set PMID:24360837
- NGL1 (RNA exonuclease): null, heterozygous diploid, systematic mutation set PMID:24360837
- SLI15 (Sli15p): null, homozygous diploid, systematic mutation set PMID:24360837
- STP22 (ubiquitin-binding ESCRT-I subunit protein STP22): null, homozygous diploid, systematic mutation set PMID:24360837
- RSC9 (Rsc9p): null, heterozygous diploid, systematic mutation set PMID:24360837
- DIA1 (Dia1p): null, heterozygous diploid, systematic mutation set PMID:24360837
- SAC7 (GTPase-activating protein SAC7): null, homozygous diploid, systematic mutation set PMID:24360837
- PFA4 (palmitoyltransferase PFA4): null, homozygous diploid, systematic mutation set PMID:24360837
- AAD14 (putative aryl-alcohol dehydrogenase): null, heterozygous diploid, systematic mutation set PMID:24360837
- DIT1 (Dit1p): null, homozygous diploid, systematic mutation set PMID:24360837
- SKT5 (Skt5p): null, homozygous diploid, systematic mutation set PMID:24360837
- ISF1 (Isf1p): null, heterozygous diploid, systematic mutation set PMID:24360837
- FPS1 (Fps1p): null, homozygous diploid, systematic mutation set PMID:24360837
- FHL1 (Fhl1p): null, heterozygous diploid, systematic mutation set PMID:24360837
- DHH1 (DExD/H-box ATP-dependent RNA helicase DHH1): null, homozygous diploid, systematic mutation set PMID:24360837
- MIG2 (Mig2p): null, heterozygous diploid, systematic mutation set PMID:24360837
- MNN11 (alpha-1,6-mannosyltransferase): null, homozygous diploid, systematic mutation set PMID:24360837
- SVL3 (Svl3p): null, heterozygous diploid, systematic mutation set PMID:24360837; null, homozygous diploid, systematic mutation set PMID:24360837
- MSN5 (karyopherin MSN5): null, heterozygous diploid, systematic mutation set PMID:24360837
- SBE2 (Sbe2p): null, heterozygous diploid, systematic mutation set PMID:24360837; null, homozygous diploid, systematic mutation set PMID:24360837
- PPM1 (leucine carboxy methyltransferase): null, homozygous diploid, systematic mutation set PMID:24360837
- YGR228W: null, homozygous diploid, systematic mutation set PMID:24360837
- CHS3 (chitin synthase CHS3): null, homozygous diploid, systematic mutation set PMID:24360837
- RPB11 (DNA-directed RNA polymerase II core subunit RPB11): null, heterozygous diploid, systematic mutation set PMID:24360837
- VAN1 (Van1p): null, homozygous diploid, systematic mutation set PMID:24360837
- LCB1 (serine C-palmitoyltransferase LCB1): null, heterozygous diploid, systematic mutation set PMID:24360837
- RKM4 (ribosomal lysine N-methyltransferase): null, heterozygous diploid, systematic mutation set PMID:24360837
- RAD51 (recombinase RAD51): null, heterozygous diploid, systematic mutation set PMID:24360837
- HTZ1 (histone H2AZ): null, heterozygous diploid, systematic mutation set PMID:24360837
- NGG1 (histone acetyltransferase NGG1): null, heterozygous diploid, systematic mutation set PMID:24360837
- PAC2 (Pac2p): null, heterozygous diploid, systematic mutation set PMID:24360837
- ACK1 (Ack1p): null, homozygous diploid, systematic mutation set PMID:24360837
- YLL032C (uncharacterized protein): null, homozygous diploid, systematic mutation set PMID:24360837
- TPM1 (tropomyosin TPM1): null, heterozygous diploid, systematic mutation set PMID:24360837
- SNC2 (SNAP receptor SNC2): null, homozygous diploid, systematic mutation set PMID:24360837
- YBL062W: null, homozygous diploid, systematic mutation set PMID:24360837
- MID2 (Mid2p): null, homozygous diploid, systematic mutation set PMID:24360837
- MTG2 (putative GTPase MTG2): null, heterozygous diploid, systematic mutation set PMID:24360837
- ARF1 (Arf family GTPase ARF1): null, heterozygous diploid, systematic mutation set PMID:24360837; null, homozygous diploid, systematic mutation set PMID:24360837
- RSC8 (Rsc8p): null, heterozygous diploid, systematic mutation set PMID:24360837
- YHR139C-A (uncharacterized protein): null, heterozygous diploid, systematic mutation set PMID:24360837
- FMT1 (methionyl-tRNA formyltransferase): null, heterozygous diploid, systematic mutation set PMID:24360837
- IDP1 (isocitrate dehydrogenase (NADP(+)) IDP1): null, homozygous diploid, systematic mutation set PMID:24360837
- IDH1 (isocitrate dehydrogenase (NAD(+)) IDH1): null, heterozygous diploid, systematic mutation set PMID:24360837
- PPZ2 (salt homeostasis regulator): null, heterozygous diploid, systematic mutation set PMID:24360837
- PAL1 (Pal1p): null, heterozygous diploid, systematic mutation set PMID:24360837; null, homozygous diploid, systematic mutation set PMID:24360837
